GO term: fatty acid metabolic process
Species: Candida dubliniensis CD36
Database: Gene Ontology annotations
Description: The chemical reactions and pathways involving fatty acids, aliphatic monocarboxylic acids liberated from naturally occurring fats and oils by hydrolysis.
Identifier: GO:0006631
Synonyms: fatty acid metabolism
Parent terms: is a lipid metabolic process; is a monocarboxylic acid metabolic process
Child terms with annotated genes: long-chain fatty acid metabolic process (1); fatty acid biosynthetic process (9); fatty acid catabolic process (3); lipoate metabolic process (1); fatty acid oxidation (2); unsaturated fatty acid metabolic process (1)
Aspect: biological process
Evidence codes: IEA electronic annotation

Genes annotated directly: acts upstream of or within, IEA (4):
- ERG1 (squalene monooxygenase)
- POX1 (Pox1p)
- POX1-3 (acyl-CoA oxidase)
- PXP2 (Pxp2p)

Further genes annotated to more specific terms (10):
- ACC1 (acetyl-CoA carboxylase)
- PPT2 (holo-)
- CEM1 (fatty acid synthase)
- ACP1 (Acp1p)
- FAS1 (tetrafunctional fatty acid synthase subunit)
- FAS2 (trifunctional fatty acid synthase subunit)
- LAB5 (putative lipoate synthase)
- OLE2 (Ole2p)
- ACP12 (acyl carrier protein)
- CD36_02120 (uncharacterized protein)
